Transcription factor: THAP7 (THAP domain containing 7)
Species: Homo sapiens
Database: ChEA3 tissue library, hematopoietic
Content: genes co-expressed with the factor in samples of this tissue

Co-expressed genes (300):
CDK5P1, CCL27, WFDC2, FAM86HP, RP11-235E17.5, AC007256.5, CDK5, CHCHD2P2, FTH1P16, SDR42E1P3, RP11-973N13.5, RP11-757O6.7, AC114755.3, IGHVIV-44-1, ALX4, RP11-609L3.2, AC005822.1, RP11-278L15.3, RP11-178C3.6, ANO4, AC104451.2, RP13-279N23.2, SLC25A22, DHDDS, RTN2,
COX6A1P3, HPCAL1, INTS4P1, ZNF48, HNRNPA3P8, TBC1D3P2, STAT2, AKR1B1P2, KRT18P48, AC017035.2, NDUFS3, RP11-574M7.2, FAM24B, AC068491.3, RP11-248J23.5, SMCO1, VRK2, KRABD4, MAGEA9, PPIAP25, F8A2, PSMD13, WDR77, PDAP1, TBCC,
FABP5P12, SLC25A26, ZNF580, AC073476.1, TAC1, VPS9D1, UBE2NP1, AC104843.3, CHCHD2P6, TNFSF8, MYBBP1A, SNCG, TIMM8AP1, PPIAP24, DUS3L, MTG1, PSMD7, REEP6, SPATC1L, RETREG3, POLR2J2, FBXL13, GBX2, TAFA4, RPS15AP32,
H2AC25, ATP5F1AP1, SDHAF1, KIAA0319, CHCHD2, FAAH, CFAP20, ERAL1, PHB1P3, FNDC3CP, WDR70, COPE, AARS1, E4F1, BSDC1, YDJC, GSTO1, VCX, BCL2L12, NUP85, NDUFC2-KCTD14, RP11-641A6.5, TMUB1, CYP2G1P, PYCR2,
AP1S1, NDUFS8, CSAG1, GAGE1, GIMAP3P, BMP2K, TMEM247, GLRX2, PYCR1, PRMT5, FOXD3, COX8A, LSM4, MDH2, PAGE5, MRPS15, ECHS1, ISOC2, RP1-300I2.2, STXBP3, PAGE1, TOMM22, LMBRD1, CCDC124, RAC3,
UBE2D3P1, RP11-258C19.4, RPL23AP45, MAGEA3, GCN1, RPL13AP, MAGEA6, CCT7P1, DYRK1B, CTD-2396E7.7, ULBP2, PKP3, EHMT1, ARLN, HSPA8P11, RP11-510M2.8, RP11-195F19.5, RPF1, MAGEB2, ALDOC, TNNI3, CTD-2134P3.2, URM1, FDXR, RSL24D1,
HHIPL1, COPS6, DAQB-143M3.10, NMU, MRPL12, COLGALT2, CCDC116, RP11-599B13.6, RP1-127B20.4, MAGEB1, NPAS1, RANBP1, POLR2E, GAGE12J, FAM178B, MAP4K4, CCDC86, SNRPA, KISS1R, NOTUM, SYNGR3, RPL34P23, RPL23AP84, VENTXP3, ATP5MF,
SDF2L1, CNGA3, DDIT4, MAGEA9B, RHOXF2, PLEKHA1, DSCR8, MARK3P1, BMP2KL, CHAC1, UQCRH, ECI1, DNPH1, ANKS6, DYNC2I2, FMR1NB, MRPL22P1, PRORP, ASPRV1, NME2, FOXL2, YIF1B, ITPKA, OPLAH, IMPDH1P4,
RPS15, VARS1, SLC4A2, RP11-434D12.1, NOL7, TUBBP2, SOHLH1, WDR18, TP53TG3F, MAGEA12, DRAP1, DUSP13B, THTPA, GAGE2A, CD164L2, TRAPPC3, LONP1, AC133551.1, COX5B, FEZ2, MIF, TRMT112, LINC01556, MRPL14, PRSS16,
CBR1, C11orf98, CATSPERZ, RP13-77O11.8, SSX15P, RP3-406A7.5, RPL35, PPDPFL, SPDYE10, AKR1B1, MAGEA2, WDR46, ZNF227, RPL36AP39, LMAN2, DNAJC4, MPC1, METTL13, BRME1, EIF3G, FAU, RP4-613B23.5, SLC25A1, POLRMTP1, MAGEA2B,
PSMC5, LAGE3, HAPLN2, RP11-622O11.5, SUPT6H, USP20, RP11-977G19.10, FGF21, RP11-780M14.1, TBL3, VSIG10L, MLST8, PFDN6, CD59, EIF4EBP1, AC006538.4, SERF2, CLCF1, CTC-550B14.1, ATF4P4, HBZ, MRM1, SEPTIN5, PHF19, BCAP31,
EPCIP, SLC11A2, CTD-2184D3.1, COMT, ANAPC11, AC004556.1, HBE1, XAGE1A, MRPL41, ISL2, AP2S1, B3GALT6, RFPL4B, MAGEA1, CSAG3, MAGEC1, HDAC8, MVK, PRMT1, CTB-102L5.4, TOMM7, XAGE3, HSPB1, UPF3AP2, KLK13
